Relations of Homo sapiens SULF2 in curated interaction databases, through Pathway Commons

SULF2 interacts with ACIN1 (BioGRID) [PMID 33961781]; AKAP11 (BioGRID) [PMID 33961781]; ANKS3 (BioGRID) [PMID 33961781]; APC (BioGRID) [PMID 33961781]; APP (IntAct/BioGRID) [PMID 28514442, 33961781]; BACH2 (BioGRID) [PMID 33961781]; BAGE2 (BioGRID) [PMID 33961781]; BOD1L1 (BioGRID) [PMID 33961781]; BRD1 (BioGRID) [PMID 31753913, 33961781]; BRD2 (BioGRID) [PMID 33961781]; BRD4 (BioGRID) [PMID 33961781]; BRMS1L (BioGRID) [PMID 33961781]; C1QTNF7 (BioGRID) [PMID 33961781]; C1orf54 (BioGRID) [PMID 33961781]; CASQ2 (IntAct/BioGRID) [PMID 26186194, 28514442, 33961781]; CCDC22 (BioGRID) [PMID 33961781]; CCDC85B (BioGRID) [PMID 33961781]; CCDC85C (BioGRID) [PMID 33961781]; CCL3 (BioGRID) [PMID 33961781]; CCL3L1 (BioGRID) [PMID 33961781]; CCL3L3 (BioGRID) [PMID 33961781]; CDH23 (BioGRID) [PMID 33961781]; CEACAM8 (BioGRID) [PMID 33961781]; CENPB (BioGRID) [PMID 33961781]; CHD9 (BioGRID) [PMID 33961781].
SULF2 interacts with COMMD2 (BioGRID) [PMID 33961781]; COMMD3 (BioGRID) [PMID 33961781]; CSGALNACT2 (IntAct/BioGRID) [PMID 28514442, 33961781]; CSNK2A1 (BioGRID) [PMID 33961781]; CWC22 (BioGRID) [PMID 33961781]; CXXC1 (BioGRID) [PMID 33961781]; DCAF1 (BioGRID) [PMID 33961781]; DCAF5 (BioGRID) [PMID 33961781]; DDA1 (BioGRID) [PMID 33961781]; DEFA1 (IntAct/BioGRID) [PMID 28514442, 33961781]; DEFA1B (IntAct/BioGRID) [PMID 28514442, 33961781]; DEFA5 (IntAct/BioGRID) [PMID 28514442, 33961781]; DKK3 (IntAct/BioGRID) [PMID 28514442, 33961781]; EDDM3B (BioGRID) [PMID 33961781]; EDEM2 (BioGRID) [PMID 33961781]; EPB41L5 (BioGRID) [PMID 33961781]; ESR2 (BioGRID) [PMID 29509190]; FBLN5 (BioGRID) [PMID 33961781]; FBXO2 (BioGRID) [PMID 33961781]; FBXO6 (BioGRID) [PMID 32409323]; G2E3 (BioGRID) [PMID 33961781]; GNS (IntAct/BioGRID) [PMID 28514442, 33961781]; GPIHBP1 (BioGRID) [PMID 33961781]; GPR156 (IntAct/BioGRID) [PMID 28514442, 33961781]; H2BC9 (IntAct/BioGRID) [PMID 30021884].
SULF2 interacts with HECTD3 (BioGRID) [PMID 33961781]; IGFL3 (BioGRID) [PMID 33961781]; IL5RA (BioGRID) [PMID 33961781]; INS (BioGRID) [PMID 33961781]; KBTBD7 (IntAct/BioGRID) [PMID 28514442, 33961781]; KLHDC10 (BioGRID) [PMID 33961781]; KLHL15 (BioGRID) [PMID 33961781]; LCN6 (BioGRID) [PMID 33961781]; LLCFC1 (BioGRID) [PMID 33961781]; LRP1B (BioGRID) [PMID 33961781]; LRP2 (BioGRID) [PMID 33961781]; LRP4 (BioGRID) [PMID 33961781]; LRRC4C (IntAct/BioGRID) [PMID 28514442, 33961781]; MLLT3 (BioGRID) [PMID 33961781]; MRPS18C (BioGRID) [PMID 33961781]; MRPS5 (BioGRID) [PMID 33961781]; MRPS7 (BioGRID) [PMID 33961781]; MRPS9 (BioGRID) [PMID 33961781]; NAAA (IntAct/BioGRID) [PMID 26186194, 28514442]; NAF1 (BioGRID) [PMID 33961781]; NEK7 (BioGRID) [PMID 33961781]; NFKBIL1 (BioGRID) [PMID 33961781]; NOS1AP (BioGRID) [PMID 33961781]; NOTCH2 (BioGRID) [PMID 33961781]; OS9 (IntAct/BioGRID) [PMID 28514442, 33961781].
SULF2 interacts with PDGFRA (BioGRID) [PMID 33961781]; PDP2 (BioGRID) [PMID 33961781]; PNMA2 (BioGRID) [PMID 33961781]; PON2 (IntAct/BioGRID) [PMID 26186194, 28514442, 33961781]; PPP1R15B (BioGRID) [PMID 33961781]; PRG2 (BioGRID) [PMID 33961781]; PRKACB (BioGRID) [PMID 33961781]; PRKAR1B (BioGRID) [PMID 33961781]; PTCH1 (IntAct/BioGRID) [PMID 26186194, 28514442, 33961781]; RARRES1 (BioGRID) [PMID 33961781]; RNF113A (BioGRID) [PMID 35819319]; SCGB2A2 (BioGRID) [PMID 33961781]; SDC2 (IntAct/BioGRID) [PMID 28514442, 33961781]; SDC4 (BioGRID) [PMID 33961781]; SETD1A (BioGRID) [PMID 33961781]; SHCBP1 (BioGRID) [PMID 33961781]; SIN3A (BioGRID) [PMID 33961781]; SIN3B (BioGRID) [PMID 33961781]; SPANXN2 (BioGRID) [PMID 33961781]; SPEN (BioGRID) [PMID 33961781]; SPON1 (BioGRID) [PMID 33961781]; SRRM2 (BioGRID) [PMID 33961781]; SULF1 (BioGRID) [PMID 33961781]; SUMF1 (BioGRID) [PMID 33961781]; TGOLN2 (BioGRID) [PMID 35696571].
SULF2 interacts with TMPRSS4 (BioGRID) [PMID 34709727]; TNFRSF1A (IntAct) [PMID 36068294]; TNIP1 (IntAct/BioGRID) [PMID 30561431]; TNIP2 (BioGRID) [PMID 27609421]; TNRC18 (BioGRID) [PMID 33961781]; TRIM67 (BioGRID) [PMID 36215168]; TRPC4AP (IntAct/BioGRID) [PMID 28514442, 33961781]; TSPYL4 (BioGRID) [PMID 33961781]; TXNDC11 (BioGRID) [PMID 33961781]; UBE2O (BioGRID) [PMID 33961781]; UBR1 (BioGRID) [PMID 33961781]; UBR2 (BioGRID) [PMID 33961781]; UBTF (BioGRID) [PMID 33961781]; VIRMA (BioGRID) [PMID 29507755]; ZC3H18 (BioGRID) [PMID 33961781]; ZCCHC10 (BioGRID) [PMID 33961781]; ZZEF1 (BioGRID) [PMID 33961781].